Relations of Homo sapiens ALG13 in curated interaction databases, through Pathway Commons

ALG13 interacts with AGR2 (BioGRID) [PMID 30575818]; AKAP1 (BioGRID) [PMID 34079125]; ANAPC2 (BioGRID) [PMID 34079125]; APEX1 (BioGRID) [PMID 28986522]; ARID1A (BioGRID) [PMID 29395067]; ARID1B (BioGRID) [PMID 29395067]; ATN1 (IntAct/BioGRID/HPRD) [PMID 16713569]; ATXN1L (BioGRID) [PMID 16713569]; ATXN2 (BioGRID) [PMID 29395067]; BAG4 (IntAct/BioGRID) [PMID 32296183, 34133714]; BCL9 (BioGRID) [PMID 29395067]; BCOR (BioGRID) [PMID 29395067]; C15orf39 (BioGRID) [PMID 29395067]; CCAR1 (BioGRID) [PMID 29395067]; CCNK (BioGRID) [PMID 29395067]; CD63 (BioGRID) [PMID 33961781]; CDC16 (IntAct/BioGRID) [PMID 28514442]; CELF1 (BioGRID) [PMID 29395067]; CGRRF1 (BioGRID) [PMID 26186194]; CNOT9 (BioGRID) [PMID 29395067]; CPEB4 (BioGRID) [PMID 29395067]; CPSF6 (BioGRID) [PMID 29395067]; CPSF7 (BioGRID) [PMID 29395067, 34133714]; CSDE1 (BioGRID) [PMID 29395067]; CUL3 (BioGRID) [PMID 35563538].
ALG13 interacts with CUL9 (BioGRID) [PMID 31343991]; DAZL (BioGRID) [PMID 29395067]; DDX3X (BioGRID) [PMID 29395067]; DMRTB1 (BioGRID) [PMID 34133714]; EGFL6 (IntAct/BioGRID) [PMID 28514442, 33961781]; EGLN3 (BioGRID) [PMID 26972000]; EIF4ENIF1 (BioGRID) [PMID 29395067, 34133714]; ELAVL2 (IntAct/BioGRID) [PMID 28514442, 33961781]; EP300 (BioGRID) [PMID 29395067]; ESRP1 (BioGRID) [PMID 34133714]; EXOSC7 (BioGRID) [PMID 34133714]; FADS3 (BioGRID) [PMID 33961781]; FAM120A (BioGRID) [PMID 29395067]; FAM120C (BioGRID) [PMID 29395067]; FBL (IntAct/BioGRID) [PMID 29568061]; FBLN5 (BioGRID) [PMID 33961781]; FBRS (BioGRID) [PMID 29395067]; FMR1 (BioGRID) [PMID 29395067]; FUBP3 (BioGRID) [PMID 29395067]; FXR1 (BioGRID) [PMID 29395067]; GARRE1 (BioGRID) [PMID 29395067]; GPATCH8 (BioGRID) [PMID 29395067]; GRN (BioGRID) [PMID 34133714]; GRSF1 (BioGRID) [PMID 29395067, 32877691]; GSE1 (BioGRID) [PMID 29395067].
ALG13 interacts with HELZ (BioGRID) [PMID 29395067]; HNRNPR (BioGRID) [PMID 29395067]; HOXA1 (IntAct/BioGRID) [PMID 25416956]; IGF2BP1 (BioGRID) [PMID 29395067]; IGF2BP2 (BioGRID) [PMID 29395067]; JMJD1C (BioGRID) [PMID 29395067]; KDM2B (BioGRID) [PMID 29395067]; KHDRBS1 (IntAct) [PMID 31413325]; KMT2D (BioGRID) [PMID 29395067]; KRT31 (BioGRID) [PMID 34133714]; KRT8 (BioGRID) [PMID 34079125]; LARP4B (BioGRID) [PMID 29395067]; LATS1 (BioGRID) [PMID 34079125]; LENG8 (BioGRID) [PMID 29395067]; LOX (BioGRID) [PMID 33961781]; LSM14A (BioGRID) [PMID 29395067]; LZTS2 (BioGRID) [PMID 29395067]; MAPKBP1 (IntAct/BioGRID) [PMID 25416956]; MARF1 (BioGRID) [PMID 29395067]; MCRIP2 (BioGRID) [PMID 29395067]; MEX3B (BioGRID) [PMID 29395067]; MIA3 (BioGRID) [PMID 29395067]; MKRN2 (BioGRID) [PMID 29395067]; MOV10 (BioGRID) [PMID 29395067]; MYCBP (BioGRID) [PMID 33961781].
ALG13 interacts with NCOA2 (BioGRID) [PMID 29395067]; NCOA3 (BioGRID) [PMID 29395067]; NCOA5 (BioGRID) [PMID 29395067]; NCOR1 (BioGRID) [PMID 29395067]; NCOR2 (BioGRID) [PMID 29395067]; NXF2 (BioGRID) [PMID 34133714]; NXF2B (BioGRID) [PMID 34133714]; OTUD4 (BioGRID) [PMID 29395067]; PABPC1 (BioGRID) [PMID 29395067]; PAGE4 (BioGRID) [PMID 32698014]; PAIP2 (BioGRID) [PMID 29395067]; PCF11 (BioGRID) [PMID 29395067]; PCGF1 (BioGRID) [PMID 29395067]; PCM1 (BioGRID) [PMID 34133714]; PFN1 (BioGRID) [PMID 34079125]; PITX1 (IntAct/BioGRID) [PMID 24722188]; PLOD1 (IntAct/BioGRID) [PMID 28514442, 33961781]; PLSCR4 (IntAct/BioGRID) [PMID 28514442]; PRG2 (IntAct/BioGRID) [PMID 28514442, 33961781]; PRKN (BioGRID) [PMID 35256949]; PRMT1 (BioGRID) [PMID 34728620]; PRPF40A (BioGRID) [PMID 29395067]; PRPS2 (BioGRID) [PMID 33961781]; PRR12 (BioGRID) [PMID 29395067]; PRRC2A (BioGRID) [PMID 29395067].
ALG13 interacts with PRRC2B (BioGRID) [PMID 29395067, 34133714]; PRRC2C (BioGRID) [PMID 29395067]; PUM1 (BioGRID) [PMID 29395067]; PUM2 (BioGRID) [PMID 29395067]; QKI (BioGRID) [PMID 34133714]; R3HDM1 (BioGRID) [PMID 29395067]; R3HDM2 (BioGRID) [PMID 29395067]; RAN (BioGRID) [PMID 34133714]; RAVER1 (BioGRID) [PMID 29395067]; RAVER2 (BioGRID) [PMID 29395067]; RBFOX1 (BioGRID) [PMID 24722188]; RBFOX2 (BioGRID) [PMID 34133714]; RBM12 (BioGRID) [PMID 29395067]; RBM20 (BioGRID) [PMID 29395067]; RBM25 (BioGRID) [PMID 29395067]; RBM33 (BioGRID) [PMID 29395067]; RBM47 (BioGRID) [PMID 29395067]; RBM6 (BioGRID) [PMID 29395067]; RBMS1 (BioGRID) [PMID 29395067]; RBMS2 (BioGRID) [PMID 29395067]; RBPMS (BioGRID) [PMID 34133714]; RC3H1 (BioGRID) [PMID 29395067]; RC3H2 (BioGRID) [PMID 29395067]; RCOR3 (BioGRID) [PMID 29395067]; RERE (IntAct/BioGRID/HPRD) [PMID 16713569].
ALG13 interacts with RET (BioGRID) [PMID 34133714]; RHOU (BioGRID) [PMID 26598620]; RING1 (BioGRID) [PMID 29395067]; RNF43 (BioGRID) [PMID 35676246]; ROR2 (IntAct/BioGRID) [PMID 32296183]; RPL14 (BioGRID) [PMID 34133714]; SAMD4B (BioGRID) [PMID 29395067]; SAV1 (IntAct/BioGRID) [PMID 24255178]; SCAF8 (BioGRID) [PMID 29395067]; SEC16A (BioGRID) [PMID 29395067]; SERBP1 (BioGRID) [PMID 34079125]; SF1 (BioGRID) [PMID 29395067, 34133714]; SLC2A4 (BioGRID) [PMID 33961781]; SMAP2 (BioGRID) [PMID 29395067]; SMG7 (BioGRID) [PMID 29395067]; SNAI1 (BioGRID) [PMID 29331416]; SYNCRIP (BioGRID) [PMID 29395067]; TCF20 (BioGRID) [PMID 29395067]; TCF7L2 (BioGRID) [PMID 29395067]; TDRD3 (BioGRID) [PMID 29395067]; TIA1 (BioGRID) [PMID 29395067]; TLE1 (BioGRID) [PMID 29395067]; TLE3 (BioGRID) [PMID 29395067]; TNRC6A (BioGRID) [PMID 29395067]; TNRC6B (BioGRID) [PMID 29395067].
ALG13 interacts with TRA2B (BioGRID) [PMID 29395067]; TRIM14 (BioGRID) [PMID 29053956]; TRIM52 (BioGRID) [PMID 33961781]; TRIM56 (BioGRID) [PMID 29395067]; TRIM66 (BioGRID) [PMID 31753913]; TULP3 (BioGRID) [PMID 33187986]; TXNL4A (BioGRID) [PMID 34133714]; U2AF1 (BioGRID) [PMID 34133714]; UBAP2L (BioGRID) [PMID 29395067]; UPF1 (BioGRID) [PMID 29395067]; VASP (BioGRID) [PMID 34079125]; VPS33A (BioGRID) [PMID 29778605]; WDFY3 (IntAct/BioGRID) [PMID 28514442]; WDR33 (BioGRID) [PMID 29395067]; XRN1 (BioGRID) [PMID 29395067]; YTHDF1 (BioGRID) [PMID 29395067]; YTHDF2 (BioGRID) [PMID 29395067]; YTHDF3 (BioGRID) [PMID 29395067, 34133714]; ZC3H10 (BioGRID) [PMID 34133714]; ZC3H7A (BioGRID) [PMID 29395067]; ZC3HAV1 (BioGRID) [PMID 29395067]; ZFP36 (BioGRID) [PMID 29395067]; ZFR (BioGRID) [PMID 29395067]; ZNF608 (BioGRID) [PMID 29395067]; ZNF609 (BioGRID) [PMID 29395067].
ALG13 interacts with ZNF703 (BioGRID) [PMID 29395067]; ZYX (BioGRID) [PMID 34079125].